Organism: Homo sapiens
Source: miEAA, miRTarBase mature

microRNAs (2):
- hsa-let-7b-5p
- hsa-miR-93-5p

microRNA set: UBE2M
